Organism: Homo sapiens
Source: Probes & Drugs

Targets (4):
- KDR (kinase insert domain receptor): biochemical pActivity 5.1
- AURKB (aurora kinase B): biochemical pActivity 7.29
- PLK4 (polo like kinase 4): biochemical pActivity 8.47
- FLT3 (fms related receptor tyrosine kinase 3): biochemical pActivity 6.82

Compound: PD082031
